Organism: Xenopus tropicalis
Source: Gene Ontology annotations
Aspect: biological process
Evidence codes: IBA biological aspect of ancestor

Genes annotated directly (1):
- mre11 (MRE11 homolog, double strand break repair nuclease): involved in, IBA

GO term: mitochondrial double-strand break repair via homologous recombination
The repair of a double-strand break in mitochondrial DNA in which the broken DNA molecule is repaired using homologous sequences.
Identifier: GO:0097552
Synonyms: mtDSB repair via homologous recombination
Parent terms: is a recombinational repair; is a mitochondrial double-strand break repair
